# ZNF98 (zinc finger protein 98)

Organism: Homo sapiens
Source: ChEA3 tissue library, cervix
Content: genes co-expressed with the factor in samples of this tissue

Co-expressed genes (300):
RPL23AP64, RP11-113D6.10, GUCY1A2, KLRA1P, NBPF5P, RP11-419C5.2, NUDT3, ITPRIPL2, SEPTIN14P19, BP-2189O9.2, RP11-504P24.3, CLEC19A, GOLGA2P11, AGAP10P, DFFBP1, RAB28P5, ANKRD18CP, DRICH1, ZPR1P1, KCNIP2, GLUD1P3, UBXN8, EDN3, TET1, KCNIP4,
KRT8P47, XX-CR54.1, AGAP5, GNRHR, TUNAR, FAR2P2, PARGP1, RP11-124L9.6, ZNF337, RP11-145E5.5, HERC2P4, SLC35F4, PCBP2P1, ZNF23, HMBOX1, AQP4, SEC22B, NRG2, AGAP4, RAB40A, PLGLB1, LRRC7, RP11-611O2.3, CYP2C9, RPL23AP81,
ANKRD20A17P, IQCH, HEATR4, RP11-574K11.31, SLC9C2, PLGLB2, RP11-402L1.12, AP000347.4, ZNF57, AC009120.3, CLRN1, PPP1R2P6, RP11-331H13.1, RFPL1, BP-21264C1.1, HAPSTR1, RP11-1280N14.3, KDM4E, VSTM2A, BPHL, RP3-391O22.3, R3HDML, ANKRD20A9P, NKAPP1, RP4-665N4.4,
SLC25A24P1, NFATC3, TEX21P, ZNF512, RP11-702H23.2, EIF4ENIF1, CSNK1G1, CTB-20D2.1, RP4-533D7.3, OFD1P6Y, LRRC37A16P, RAB6C-AS1, PZP2P, ADAM20, BMS1P12, RP11-10G12.2, BBOF1, RP1-152L7.5, RP5-1173I20.1, TPTEP1, GUSBP9, UBE2Q2P2, TMEM178A, KRT18P4, LRRC37BP1,
SCAMP1, RPL23AP51, RFX4, OR2A20P, MRPS31P4, FAM86KP, RP11-131M6.1, MYO1H, KRT18P12, AC092651.1, RP11-353N4.5, RP11-401E9.3, RP11-495P10.10, OR7E28P, CSNK1A1P1, PDXDC1, SLC39A12, SUGT1P1, OR2C3, HOXB3, CCDC180, AP005242.1, IGKJ5, WEE2, TSTD3P,
FAM91A3P, BCRP1, HMGN2P28, TSSK2, RP11-160C18.2, RP11-184J23.2, SDHAP1, RP11-33B1.1, RP11-84A14.6, TPTE2P3, PPIEL, RPS3AP34, NBPF12, AC073135.8, CICP6, AC097374.2, GIMD1, KCTD14, RP11-1221G12.2, FHL5, BMS1P2, ZNF705EP, AC079781.7, C16orf46, KCNJ10,
MED28P7, C1QTNF9, RP11-454P7.3, UBE2L2, CYP2G1P, PDZRN4, RP11-586K12.13, CYP4A26P, LMO7DN, RP11-474N8.9, HSPA12A, STRIP1, PDPR, RPL23AP34, RP11-1305N21.3, RP11-244K5.6, DPPA2P4, AC090954.5, IL21, RP11-64D22.5, ETDB, RP11-553K23.2, OR2A4, KRT18P60, AC010547.9,
ANKRD20A18P, GCSHP3, NBPF7P, CYP4F23P, RP11-323I15.3, ZC3H12B, RP5-1059H15.1, EEF1DP7, SLC6A21P, RP11-267J23.4, RBBP4P2, OR4N2, AP002884.2, HCG27, CTXN2, BEND3P1, CTD-2313N18.7, ENPP7P3, OR6F1, ENPP7P10, HSD3B1, RP4-777O23.3, RP11-119H12.5, HMGN2P27, RP11-478C6.2,
RP11-6B6.3, RP11-265D19.6, SETMAR, ZNF550, ITLN2, PAX9, RP1-172N19.1, GXYLT1P4, CTD-2547E10.6, RPL13P6, OR52H2P, ACKR5, ADAM21, HSD3BP5, OR6E1P, NUPR2, BDNF, RP11-98L12.2, GLUD1P2, RP11-690I21.3, PPP1R2B, SAA4, RP11-672F9.1, PFN1P8, RP11-472I20.5,
AKAP17BP, RP13-210D15.9, CIBAR1, OR51K1P, OR5BK1P, UBE2L4, FAM90A24, TRGV2, RP11-440I14.4, MFAP3L, CD101, AC018735.1, ST13P15, RP11-23J9.7, AC025263.3, CYP4A27P, GLYATL1P2, XX-FW81066F1.2, VPS11, MBL3P, TTC36, CTD-2104P17.1, AP000304.12, FAM187B2P, RP11-403I13.9,
AC243790.1, TRBV11-1, TMC3, RP11-403I13.4, ABCB1, SFTA2, AC090958.5, CCDC196, SMIM10L2B, FAM90A12, SI, NBPF1, RP11-100G15.10, RP11-848G14.2, ZC3H6, AC007875.2, ANKRD62P1, RP11-848P1.9, OR7E47P, SUGT1, PPP1R2P1, MTTP, RP11-402G3.3, CTD-2575K13.6, TMEM238L,
SPDYE15, XXBAC-BPG32J3.20, RP11-340E6.1, GLUD1P6, REP15, SIGLEC22P, BEND3P3, PDZK1P1, INSL6, RP6-24A23.6, RP11-508N22.9, CCL14, ALX3, HMGN2P38, IGKJ4, LAMP5, RP11-741G21.1, RP11-481L19.3, RP11-748H22.1, RP13-210D15.4, KRTAP5-11, TAS2R12P, RP11-119J18.1, RP11-73B2.6, RP11-481L19.2
